Homologous DNA Pairing and Strand Exchange
Rattus norvegicus, Reactome, Enrichment Map gene sets

Identifier: R-RNO-5693579.1
Note: members projected from human orthologs

Genes (25):
Kat5, Mre11, Dna2, Wrn, Rad50, Chek1, Rmi1, Xrcc2, Palb2, Top3a, Rad51, Brca2, Rmi2, Brip1, Rad51ap1, Rbbp8, Exo1, Xrcc3, Rad51b, Nbn, Brca1, Rad51c, Blm, Atm, Bard1
